# KNS-62

Organism: Homo sapiens
Source: Enrichr library DepMap CRISPR GeneDependency CellLines 2023
Set type: genes whose CRISPR knockout reduces the fitness of a cancer cell line
Resource: https://depmap.org/

Genes (359):
TRMT10C, CDK6, NDUFA5, TEN1, PDE12, MYBL2, CCNC, NDUFB4, PDSS1, RRN3, BRCA1, RPL23A, NDUFC1, NPM1, NDUFA6, UBC, ATP5PO, HNRNPF, INTS13, CAMLG, NARS2, MRPS30, NOA1, COQ2, UBR5,
POLR3D, H2BC14, MRPL58, MTFMT, CTBP2, CSDE1, POTEH, H2BC3, CEPT1, YWHAZ, NDUFA8, MRPS25, MRPS26, SFTA2, PITRM1, UQCRQ, MRPS6, MRPL44, MT1G, KRTAP21-1, MRPL50, GTPBP10, UBE2H, ATPAF2, FOSL1,
AIFM1, RCC1L, MRM3, NDUFAF6, MYO15A, PNISR, AQP7, CWC25, STARD7, NDUFAF4, COQ7, NDUFA1, NACA2, MRPS17, COX5B, NDUFAF5, NASP, RHOA, ALX3, ISCA1, TAPT1, DCTN1, NDUFS2, CIT, SMG1,
ATP5ME, NDUFA10, MED10, MRPL20, RPSA, WDR70, TBC1D28, CDK5RAP3, FARS2, LIAS, DRAP1, COX10, USE1, RPS2, RPUSD4, TGFBRAP1, MATR3, ACAD9, COX6C, H3-4, LCE3A, SCO1, INTS15, NISCH, VPS45,
RPL36A, POLG, MTIF2, COG2, CROCC, SLC25A28, NDUFB1, EXOC2, ECSIT, PRORP, BARD1, SSBP1, GOLGA8N, NDUFA9, NDUFB2, MRPL1, LCE2C, PIK3R4, MED16, NDUFB8, KRTAP9-6, MRPL51, GOLGA6D, MRPL19, MRPL17,
COA3, MRPL11, LENG8, OR4K1, DICER1, COXFA4, PPOX, SLC25A26, NDUFS1, MIPEP, TP63, WDR26, IMMT, ATP23, CHCHD5, EIF1AY, TRUB2, HARS2, MED7, TFAP4, MRPL54, COA5, KRT8, COA7, MAEA,
PTCD1, ERAL1, RAB10, IBA57, GOLT1B, ATP5PF, MED19, MRPL46, FCGR1A, MRPL40, NDUFB11, NDUFAF3, AKR1B15, RPS10, INTS14, RMI2, HNRNPA1, RAB6A, ADAT3, TEFM, HMBS, CCDC51, MRPL47, PPA2, HNRNPA1L2,
ALDOC, LGALS9B, TIMM17A, EXOC4, UTP14A, ZFP36L2, ATP5MG, NDUFAF7, SMARCA4, STX4, STAMBP, TPRKB, TUFM, DDX28, ANAPC13, NSUN4, FOXO3, MRPL24, EARS2, ACSL3, VPS8, LARP1, MRPS2, MRPL14, WWTR1,
COX4I1, CASC3, MRPL23, EEF1A1, RNF123, PPP6C, RPL35A, GLMN, SNRNP48, SUZ12, MTRF1L, RPL15, COA6, COX11, COG4, XRCC2, TIMMDC1, PSMG1, PRPF39, SLC4A5, MRPL2, PET117, MRPL3, ATP2B1, TAF1D,
VMA21, TOMM70, FOXD4L5, COX19, MRM2, CLUH, ARHGEF7, MRPL18, LARS2, POLR1G, MRE11, ZZZ3, GTPBP8, NUTM2A, MRPS9, VPS4A, KCNJ9, EXOC8, SLC25A51, METTL17, EPOP, C9orf78, WDR36, LCE1F, HJV,
MRPL16, SPNS1, RPL21, MED24, HSD17B10, UQCR10, DPH2, PRRC2A, SUGP2, MRPL28, EFR3A, NDUFS7, FAM50A, MRPS33, FOXRED1, LRRC37A2, DHX30, PYURF, POLR2M, MRPL12, ASCC3, AARS2, GRSF1, MRPS31, COX6B1,
RABIF, VPS16, SRSF9, CARS2, GOLGA8R, TADA3, STXBP3, KLF16, MRPL9, RARS2, SNRPD3, E2F1, MRPL13, PRAMEF18, QRSL1, SLIRP, ORC3, RSRC2, HSD3B1, GPATCH1, RPL6, CNOT9, NXT1, UBE2S, AURKAIP1,
DLG5, AVPR1A, UQCRB, MRPS18C, C18ORF21, NDUFB6, RTRAF, MBTPS2, KDM8, GATB, GFM1, PDCL3, YPEL1, NFU1, MRPL22, RPL13A, RPL7L1, CLTCL1, EIF2AK3, TMEM167A, NDUFA2, JUNB, ZFC3H1, TWNK, CPOX,
KIF14, KAT2A, MRPS7, INTS4, HSPA13, MRPS15, KLF5, MRPL48, DPH1, GGT1, HEXIM1, OR8A1, NDUFV2, SPAG5, CYC1, IGLON5, GLRX5, GADD45GIP1, STRIP1, NDUFA13, MED23, GRAP, RBSN, C1QBP, SLC33A1,
FAF2, MRPS28, MRPL15, NDUFA3, WARS2, SPRR1B, DARS2, NDUFV1, PARS2
